microRNA: gga-miR-1416-3p
Species: Gallus gallus
Database: miRDB v6.0
Method: targets predicted by MirTarget, scored from 50 to 100; a score above 80 is most likely real

Predicted targets, score 80 to 90 (24):
CACNA1D DNAAF9 EFCAB1 ENTPD3 FAT1 GALNT11 IRF2BPL ITGB6 KLHDC10 MYCBP2 NECAB2 OGN PABIR2 PLEKHA8 PPP3CA PRKD1 PROX1 RBMS3 RPRD1A SLC2A8 SLC6A6 THSD7A TRAPPC8 ZMYND11

Predicted targets, score 90 to 100 (2):
P4HA1, ZNF706

Transcript models since retired from RefSeq, score 80 or more (42):
XM_015282600, XM_004949600, XM_004935990, XM_015292989, XM_015292984, XM_015279298, XM_015285564, XM_015293000, XM_015292993, XM_015292994, XM_015287736, XM_015292978, XM_015292988, XM_015281234, XM_015292990, XM_015292991, XM_015292975, XM_015293002, XM_015292980, XM_015292981, XM_015292992, XM_015285561, XM_015280708, XM_015276240, XM_420680,
XM_418657, XM_015292979, XM_015292986, XM_015293005, XM_015283621, XM_015292977, XM_015292982, XM_015292983, XM_015277234, XM_015285563, XM_015293097, XM_015292976, XM_015292999, XM_015292997, XM_015277279, XM_015285562, XM_015292985
